GO term: guard mother cell differentiation
Species: Arabidopsis thaliana
Database: Gene Ontology annotations
Description: The process in which a meristemoid acquires the specialized features of a guard mother cell.
Identifier: GO:0010444
Parent terms: is a plant epidermal cell differentiation; part of stomatal lineage progression
Aspect: biological process
Evidence codes: IEA electronic annotation; IMP mutant phenotype

Genes annotated directly (13):
- MYB100 (myb domain protein 100): involved in, IEA
- FLP (Duplicated homeodomain-like superfamily protein): involved in, IMP PMID:11536724; IMP PMID:16155180; IMP PMID:20675570; IMP PMID:24123248; 4 more
- CDKB1;1 (cyclin-dependent kinase B1;1): involved in, IMP PMID:24123248
- SCRM2 (basic helix-loop-helix (bHLH) DNA-binding superfamily protein): acts upstream of or within, IMP PMID:18641265
- CDC2 (cell division control 2): involved in, IMP PMID:24687979
- CYCD3;1 (CYCLIN D3;1): involved in, IMP PMID:24687979; IEA
- CYCD3;3 (CYCLIN D3;3): involved in, IMP PMID:24687979; IEA
- CYCA2;3 (CYCLIN A2;3): involved in, IMP PMID:24687979
- FMA (basic helix-loop-helix (bHLH) DNA-binding superfamily protein): involved in, IMP PMID:24571519
- CDKB1;2 (cyclin-dependent kinase B1;2): involved in, IMP PMID:24123248
- MYB22 (myb domain protein 22): involved in, IEA
- MYB88 (myb domain protein 88): involved in, IMP PMID:20675570; IMP PMID:24123248; IMP PMID:24687979; IEA
- CYCD3;2 (CYCLIN D3;2): involved in, IMP PMID:24687979; IEA
